Seminoma
Homo sapiens, Harmonizome dataset DisGeNET Gene-Disease Associations

A germinoma that has_material_basis_in cells that make sperm and eggs. (Human Disease Ontology, DOID_4440)

Link: https://www.disgenet.org/browser/0/1/0/C1827434
Set type: disease
Association: gene-disease associations curated from genetic association studies
Measurement: genetic association by data aggregation from genome-wide association and other genetic association studies

Genes (285):
ACE, ACTB, ACVR1, ACVR1B, ACVR2B, AFP, AICDA, AKT1, AKT3, ALPG, ALPP, APC, APEX1, AR, ATP1A4, AURKA, AURKB, BAX, BCL10, BCL2, BMP2, BRAF, BRCA2, BSG, CALB2,
CBX3, CBX5, CCDC6, CCND2, CD274, CD34, CD44, CDH1, CDK2, CDK6, CDKN1B, CDKN2A, CDKN2B, CDX2, CENPA, CGB3, CIB1, CISH, CKAP4, CKS1B, CLGN, CLU, CRIPTO, CRIPTO3, CSE1L,
CSH1, CSH2, CT45A1, CTAG1A, CTAG1B, CUX1, CXCL12, CYP17A1, CYP19A1, CYP2B6, DAPK1, DCTN4, DDX1, DDX3Y, DDX4, DIABLO, DICER1, DMRT1, DNAAF1, DNMT3B, DNMT3L, DPPA4, DRD1, EBI3, EEF1A1,
EGFR, EGR1, ELAVL2, ELF3, ENTPD6, EOMES, ERVW-1, ESR1, ESR2, ETNK1, ETV4, FAM50B, FANCD2, FAS, FASLG, FEN1, FGF4, FGFR3, FKBP4, FOXO1, FXYD5, GAPDH, GARIN1A, GCM1, GDF3,
GDNF, GGT1, GGTLC3, GH1, GH2, GJA1, GOLT1B, GPER1, GTF2H1, GTF2H2, GUCA1A, HDAC9, HERC5, HLA-A, HMBS, HMGA1, HMGA2, HMMR, HPGDS, HPX, HRAS, HSPA2, IFI44, IFNGR2, IGF1R,
IGF2, IL10, IL18R1, IL6, INHA, INTS13, IRX1, KDM3A, KDR, KEAP1, KHDRBS1, KIF3B, KIFC1, KIT, KITLG, KLF4, KLK5, KRAS, KRT20, LDHC, LGALS3, LGR6, LHCGR, LIN28A, LNPEP,
MAGEA1, MAGEA3, MAGEC2, MCFD2, MDM2, MET, MGMT, MLH1, MMP7, MOS, MRPL28, MS4A1, MSH2, MYC, NANOG, NEK2, NLRP7, NODAL, NOTCH2, NOTCH4, NPM1, NR2C2, NR5A1, NR6A1, NRAS,
NRM, NTRK1, NUCLEOLIN, NUP62, NXF2, NXT1, PATZ1, PDCD1, PDGFRA, PDPN, PECAM1, PGD, PIK3CA, PIK3CB, PIK3CD, PIK3CG, PIWIL1, PIWIL2, PIWIL4, PLAA, PLAU, PLG, PML, PODXL, POLB,
POTEF, POU2AF1, POU5F1, PPP1R2C, PRAME, PRAP1, PRDM1, PRDM14, PRM3, PROM1, PSMD10, PTEN, PTPN13, PTTG1, RAD17, RAD9B, RARA, RASSF1, RB1, RET, RHO, RNF20, RPE65, RPS27A, SAGE1,
SART3, SEM1, SERPINB2, SERPINE1, SHBG, SKP2, SLC22A3, SLC2A5, SLC43A1, SLC5A5, SMAD4, SMUG1, SNED1, SNRPN, SNURF, SOX17, SOX2, SOX5, SPANXA1, SPANXA2, SPIN1, SPIN3, SPRY2, SQSTM1, SRY,
SST, SSX2, STS, SUB1, TCF3, TCFL5, TEAD1, TET1, TFAP2C, TFPI2, TIGIT, TNF, TNFRSF8, TP53, TP63, TPD52, TSKS, TSPY1, TSPY10, TSPY3, UBC, UGT8, UQCRC2, UTF1, UVRAG,
VDR, VIRMA, WDR77, WRAP53, XIAP, YBX2, YTHDF3, ZFP42, ZNF354A, ZNF91
